Organism: Homo sapiens
Source: Enrichr library BioPlex 2017
Set type: proteins that physically interact with the named protein or belong to its complex
Resource: http://bioplex.hms.harvard.edu/

Genes (16):
- TCP10L (t-complex 10 like)
- DSN1 (DSN1 component of MIS12 kinetochore complex)
- OLFM3 (olfactomedin 3)
- WASHC3 (WASH complex subunit 3)
- IL36A (interleukin 36 alpha)
- INSYN2A (inhibitory synaptic factor 2A)
- MED21 (mediator complex subunit 21)
- WAC (WW domain containing adaptor with coiled-coil)
- PSMD7 (proteasome 26S subunit, non-ATPase 7)
- COG6 (component of oligomeric golgi complex 6)
- UBE2B (ubiquitin conjugating enzyme E2 B)
- TEX13A (testis expressed 13A)
- PLEKHO2 (pleckstrin homology domain containing O2)
- GTF2E2 (general transcription factor IIE subunit 2)
- SNAP29 (synaptosome associated protein 29)
- RAB6B (RAB6B, member RAS oncogene family)

Gene list: RNF20
